Compound: PD227909
Species: Homo sapiens
Database: Probes & Drugs

Targets (4):
- TP53 (tumor protein p53): biochemical pActivity 5.07
- MAPT (microtubule associated protein tau): biochemical pActivity 4.6
- LMNA (lamin A/C): biochemical pActivity 5.2
- THRB (thyroid hormone receptor beta): biochemical pActivity 7.95
